# CD8+ T cell, Breast, Triple-negative breast cancer

Organism: Homo sapiens
Source: CellMarker 2.0
Tissue: Breast
Condition: Triple-negative breast cancer

Marker genes (2):
- CD8A (CD8 subunit alpha): experiment (PMID 32790115)
- GZMH (granzyme H): experiment (PMID 32790115)

Cell Ontology: CL:0000625
Papers: Stromal cell diversity associated with immune evasion in human triple-negative breast cancer. The EMBO journal 2020 (PMID 32790115)
